Organism: Homo sapiens
Source: HGNC gene groups

Members (3):
- CRISP2
- CRISP1
- CRISP3

Gene group: Cysteine rich secretory protein family (CRISP)
Cysteine-rich secretory proteins, often abbreviated as CRISPs, are a group of glycoproteins. They are a subgroup of the CRISP, antigen 5 and Pr-1 ( CAP ) protein superfamily and are substantially implicated in the functioning of the mammalian reproductive system. CRISPs are also found in a variety of snake venoms where they inhibit both smooth muscle contraction and cyclic nucleotide-gated ion channels. References: PMID:26112483, PMID:18824526.
Identifier: HGNC group 1355
Parent terms: subgroup of CAP superfamily
